# gastric emptying (GO:0035483)

Organism: Mus musculus
Source: miEAA, GO Annotations indirect mature

microRNAs (6):
mmu-miR-124-3p, mmu-miR-335-3p, mmu-miR-543-3p, mmu-miR-135a-5p, mmu-miR-135b-5p, mmu-let-7d-5p
